# lambdoid suture morphogenesis

Organism: Mus musculus
Source: Gene Ontology annotations
Aspect: biological process
Evidence codes: IMP mutant phenotype

The process in which the lambdoid suture is generated and organized.

Genes annotated directly (1):
- Gli3 (GLI-Kruppel family member GLI3): acts upstream of or within, IMP PMID:20570969

Identifier: GO:0060366
Parent terms: is a cranial suture morphogenesis
